Organism: Homo sapiens
Source: miEAA, NPInter precursor

microRNAs (1):
hsa-mir-6766

microRNA set: RP11-160O5.1
